High Grade Lymphoma (neoplasm)
Homo sapiens, DisGeNET, all sources

UMLS: C0079740
Class: Neoplastic Process

Score 0.3 or more (21):
BCL2, BCL6, BHMT, CASP10, CBS, CSF2, CSF3, CYP2E1, EPHX1, FPGS, HLA-DRB1, IFNA2, MTHFR, PRF1, SHMT1, TFRC, TYMS, RAD54L, BCL10, CHEK2, RAD54B

Score 0.1 to 0.3 (1):
- TP53 (tumor protein p53)

Score below 0.1, mostly text-mined (40):
MYC, CDKN2A, IFI27, PSMD9, ZNRD2, DCTN6, TMED7, TICAM2, TMED7-TICAM2, H3P23, MIR155, H3P10, CCND1, CD19, CD22, TNFRSF8, CD79A, CDC25A, CDH1, CDH13, CTLA4, FH, GAPDH, HLA-G, IGH,
IL10, MME, MMP9, NEDD9, NFKB1, SPN, TIMP1, YY1, HYAL2, ACSBG1, SMUG1, RTEL1, SCYL1, RAPH1, CLEC4D
